POU2AF1 (POU class 2 homeobox associating factor 1)
Homo sapiens, ChEA3 tissue library, fibroblast

Content: genes co-expressed with the factor in samples of this tissue

Co-expressed genes (300):
REXO1L1P, PCDHA4, ATP10B, EYS, KLRD1, C4BPB, CCDC125, CTCFL, MYLK3, IKZF3, GADL1, RP11-307A17.2, FAM228B, UNC80, CFAP69, KCNB1, XKR9, ACOT11, KIR3DX1, SPATA6L, PGM5P2, RP11-153M7.3, HTN1, L2HGDH, C4orf36,
ZC3H11D, HERC2P8, FAM221A, MAB21L3, GYG2P1, RDH16, ZNF471, PARP15, CCDC88B, HERC2P5, IYD, LDHAL6CP, AL023806.1, ZNF793, ANKLE1, CCDC122, FSIP2, SPN, ADAMTSL3, TPH2, MYORG, TMEM212, HTRA4, MCF2L2, INTU,
ERVW-1, SLFN12L, ARHGAP15, RP11-10O17.1, RPS6KA5, ONECUT3, LINC02898, AKR1B15, FRK, NOPCHAP1, HLA-DQA1, AC008072.1, CYP3A5, TCF23, INO80C, C2orf81, ATP9B, PDE6A, GLIPR1L2, RP11-74M13.4, SERPINA10, MROH7, RP11-536C10.3, ASTN2, ASPA,
COL28A1, ASB3, TTC7B, NOS1, TMEM182, CFAP97D1, OPRD1, REL, CFAP221, PRRG4, RP5-1000K24.2, FAM47E, ODF2L, KYNU, STARD8, SCART1, TIGD1, HELB, METTL21A, C15orf40, BORCS8, EFCAB3, CCDC30, WDPCP, CEACAM22P,
STK33, DCDC1, CNKSR3, B4GALNT2, AC156455.2, DPY19L2P2, TRAPPC3L, TCAF2, TOGARAM2, RP11-308D16.2, AC073333.1, ZNF506, NIBAN3, CR1, FAM227A, TRIM73, MPV17L, TMC2, SULT1B1, ACSM2A, FBXO15, CTC-281F24.3, ZNF169, CA5A, RNF125,
OPHN1, TSLIG3C, TNFRSF9, ANKRD36BP2, SLC14A2, CYSLTR1, GSG1, MTRFR, NLRP12, RPS6KL1, DNAAF1, USP49, EPB41L4A, GNRHR2, POTEC, ORC4, IGFL4, KIAA1328, AGO3, YWHAQP5, ZNF674, FRRS1L, CLEC7A, PSPN, CRYBB2P1,
ADGRF1, MEFV, RP1-274L7.4, CATSPERB, PRLHR, KPNA5, GOSR1, ZNF670-ZNF695, PRR19, NCMAP, NPFFR1, CCL22, FAM241A, ADAM32, FCAR, RP11-484L7.2, ZBTB8B, MIPOL1, AP002962.1, ADGRG2, AC110926.4, AC063976.7, KCNA7, ZNF665, CFAP107,
SLC13A5, RASEF, MORC4, RP1L1, SACK1F, CYP1A2, HAMP, MBD5, ANXA13, TMEM105, UGT1A1, AC004813.1, MYO1F, TBC1D8B, FCRL5, MS4A4E, NTRK3, NXNL2, VAV1, EFHC1, RP11-192H23.4, PTPN7, FTO, ARID1B, MDM4,
SIDT1, ZNF562, CDC20B, UNC13C, EPPIN, CFAP54, CHP2, TBC1D32, UGT2A1, TERB1, TMEM192, ZNF382, RASSF6, CFAP92, WHAMMP3, CYP46A1, GP2, TAS2R4, ZNF445, SFT2D2, ADH4, ETF1P2, ZNF785, TMEM45A, PIGR,
RP11-9J18.1, XKR5, SLC38A9, ABCA13, RP11-586D19.1, ZBTB25, CHRNA7, WNT9B, ARL11, FBXO24, ESR2, ZNF556, CATSPERG, OR4A14P, MED9, PPP5D1P, RAD51D, SLC44A3-AS1, XRCC2, LINC03042, SDR42E1, PKD1L2, TNR, ZNF519, KCNJ5,
AC016712.1, HRH4, OR7E94P, CCDC144A, C5AR1, CYB5R4, ZDHHC8BP, ZNF383, RP11-402K9.1, STMND1, ZNF843, ZC3H12D, RP11-583F2.1, DRC8, SMAD2, TTC22, FAM153B, NAIP, LILRA6, NEDD4, BLOC1S6, MGAT4C, KLHL33, LRRC57, KLF2P4,
ZSCAN30, CACNB4, SH2D3A, PLEKHD1, PINLYP, MDS2, SPACA6, MYOM3, CDH8, CA6, ASRGL1, SRRM4, FBXW12, HERC2P9, CCDC169, MRPS17P1, TAF8, TECRL, RP11-169L17.3, FCN1, MANSC1, LRIG2, ACAP1, WTIP, CIROZ
